# Phosphatidylinositol 3-kinase Ras-binding (PI3K RBD) domain

Organism: Homo sapiens
Source: Harmonizome dataset InterPro Predicted Protein Domain Annotations
Set type: protein domain
Association: protein-protein domain associations by sequence similarity to domain signatures
Measurement: association by computational motif search

Genes (7):
- PIK3C2G (phosphatidylinositol-4-phosphate 3-kinase catalytic subunit type 2 gamma)
- PIK3CA (phosphatidylinositol-4,5-bisphosphate 3-kinase catalytic subunit alpha)
- PIK3CD (phosphatidylinositol-4,5-bisphosphate 3-kinase catalytic subunit delta)
- PIK3CG (phosphatidylinositol-4,5-bisphosphate 3-kinase catalytic subunit gamma)
- PIK3C2A (phosphatidylinositol-4-phosphate 3-kinase catalytic subunit type 2 alpha)
- PIK3CB (phosphatidylinositol-4,5-bisphosphate 3-kinase catalytic subunit beta)
- PIK3C2B (phosphatidylinositol-4-phosphate 3-kinase catalytic subunit type 2 beta)

Link: https://www.ebi.ac.uk/interpro/entry/IPR000341
